Organism: Sus scrofa
Source: Gene Ontology annotations
Aspect: molecular function
Evidence codes: IBA biological aspect of ancestor; IEA electronic annotation

Genes annotated directly (3):
- SLC13A5 (solute carrier family 13 member 5): enables, IEA
- SLC5A12 (solute carrier family 5 member 12): enables, IBA
- SLC5A8 (solute carrier family 5 member 8): enables, IBA; IEA

Further genes annotated to more specific terms (26):
SLC6A7, SLC10A4, SLC5A6, SLC13A2, SLC1A6, SLC10A2, SLC6A6, SLC6A15, SLC1A2, SLC6A8, SLC6A1, SLC10A3, SLC23A2, SLC6A12, SLC6A14, SLC1A7, SLC6A20, SLC38A7, SLC10A6, SLC1A1, SLC10A1, SLC23A1, SLC6A5, SLC6A13, SLC6A11,
SLC1A3

GO term: organic acid:sodium symporter activity
Enables the transfer of a solute or solutes from one side of a membrane to the other according to the reaction: organic acid(out) + Na+(out) = organic acid(in) + Na+(in).
Identifier: GO:0005343
Parent terms: is a solute:sodium symporter activity
Child terms with annotated genes: proline:sodium symporter activity (3); gamma-aminobutyric acid:sodium:chloride symporter activity (6); taurine:sodium symporter activity (2); bile acid:sodium symporter activity (5); L-ascorbate:sodium symporter activity (2); glycine:sodium symporter activity (1); alanine:sodium symporter activity (1); branched-chain amino acid:sodium symporter activity (2); sodium:dicarboxylate symporter activity (7); monocarboxylate:sodium symporter activity (3)
